Organism: Homo sapiens
Source: Biocyc, Enrichment Map gene sets

Genes (6):
- MAT1A (methionine adenosyltransferase 1A)
- CBS (cystathionine beta-synthase)
- MAT2B (methionine adenosyltransferase 2 non-catalytic beta subunit)
- MAT2A (methionine adenosyltransferase 2A)
- CTH (cystathionine gamma-lyase)
- AHCY (adenosylhomocysteinase)

Pathway: L-cysteine biosynthesis
Identifier: PWY-6292
